# Top 500 down genes for SARS-CoV-2 infection in Mesocricetus auratus hamster blood Day 3 from GSE162208

Organism: Homo sapiens
Source: Enrichr library COVID-19 Related Gene Sets 2021
Set type: gene sets from coronavirus studies: infection signatures, host interactors and screen hits
Resource: https://maayanlab.cloud/covid19/

Genes (407):
WNK2 SIK3 EBF1 MAP3K3 DNAJB13 BCL2 TNFRSF25 YPEL2 ITSN2 FRMD6 PDE4C TAF4 ERCC6 FRS2 DNAH8 GALNT3 ADAM19 ATG2A CPD ANKRD52 ACAP2 ITPRIPL2 CLASP1 TMPPE TMEM64
UBAP2 PDK2 CRTC3 WSCD1 CTNND1 CCSAP PALM GABBR2 SLC35F2 NFASC KLHL18 CASTOR2 FBXO31 PAOX DNMBP ATL3 CDS2 RSBN1 IRF4 SHISA8 IRF2BPL CDR2 VPS13B KLHL7 SH2D3C
ETS2 SLC25A37 ZCCHC8 CPNE7 RGP1 ACTR5 SH3BP5 VAT1 DGAT2 KANSL1 DCPS RGS17 MAZ ATM MRC1 SVIL ABL2 NPEPL1 RERE SARS2 RAB11FIP5 GPRC5D DIP2B CPT1A RIMS2
GALNT10 UGCG TTC38 CDK12 RALGAPA2 NSMAF ALDH3A2 NEURL2 HEATR5A GSE1 IQSEC1 GNL3 PLEKHG1 CLIP1 NFATC2 ANPEP NAV2 NME8 DHRS13 TTC22 VIPR2 MIEF2 DDX51 GADD45A MYRIP
MYO1E KLF9 MGAM HIP1R TFCP2 FLT3 RALGPS2 RRM2B TBC1D12 SLC14A1 ELK4 GFPT1 UNK CALCOCO1 NAT10 BRD3 STEAP3 NT5M FMNL3 KHNYN ZFP36L1 CIC ATN1 ANKRD10 RBM12B
LONRF1 USP6NL MAP4K4 RAB12 DOCK5 PDHA1 IGF2R PGLYRP2 SLC2A8 SPAG1 PADI4 ABCB10 FLOT2 SLC30A3 TTF2 TNFRSF13B ALCAM GPAM XYLT1 ZNF777 IL12A RUBCN SUN1 PTGS2 KLHL11
BRAF CHD7 ADCY1 SH3TC2 BCL6 SLC27A1 PFAS KDM6B FNIP2 RPS6KA2 ITPRIPL1 KIF21B MED13L OTUD3 BAHCC1 ZSCAN26 OLFM1 MAST3 CD180 ULK1 CLUH BICD2 CCDC88C ACAD11 IMPACT
FMN1 METTL22 DDAH1 PVRIG KSR1 RNF44 ATRN MFNG CAD AKAP13 ENDOV CEP192 HS3ST3B1 GTF2IRD2 RCBTB1 SERTAD2 SLC16A13 CPNE8 PAIP2B DCAF5 AHCYL2 CEBPZ GGT5 SFXN2 PELI2
SLC26A11 SOX12 CSNK1D RALGPS1 STK11 EFNA5 AKNA FOXK1 ZDHHC18 SLC28A3 MAGI3 SNAPC4 BCL9L DENND3 CREB5 SSBP3 RAPGEF4 SBNO2 IMPDH1 WIPI2 NOL4L CRACR2A NEURL4 TRIM44 ITPR3
RNF144A SCAF4 SGSH DNMT1 ZBTB34 ATP11A PIK3C2B TXNDC16 RAD50 EIF2AK3 FAM120B SPSB1 EXTL3 PRKCB HYAL3 CCR6 FBXO32 SPRTN CLCN6 TTC28 SEMA3G SLC25A22 CCDC184 ERC1 LRRC8B
EVC2 FCER2 ANKRD28 DENND6A MMP25 LITAF ULK2 DCST1 ABHD15 CD101 TMED8 ARHGAP33 MS4A3 PTDSS2 CRISPLD2 RAPGEF2 RTL6 KRABD3 SPECC1L ZBTB4 SESN3 TNFRSF13C SLC22A17 PLOD3 EFCAB12
SGMS1 PLXND1 MAPK8IP3 CDK6 REEP3 AGO2 SERINC5 PDPK1 STK10 RSPH6A ABCC1 AMDHD1 CASD1 SLC4A1 SLC23A2 THAP12 CSF3R XPO6 PAQR8 KLF7 SPTB NCOA1 IL1RAP KLHL2 MLLT11
FGD3 RHOBTB1 PEAK1 SMARCC1 PPRC1 MAOA OSBPL8 TSPYL2 GPR155 ANKRD44 ST3GAL3 TULP4 LRG1 ARID1B KMT2B PRR18 NISCH TNKS AMER1 NUCKS1 BLCAP COL27A1 MNT SKIL GATAD2B
FYTTD1 CEP68 GNE INO80 AJAP1 TNK2 SYNE1 VPS13D FNDC3B MAP3K12 DYRK2 MTR NUMA1 CEP85L DHX33 MRM2 ATXN1 TSPAN33 PDXP CAMKK2 PHLPP2 PROK2 FBXL20 MTMR10 SH3RF1
WFS1 MYADM FOXN3 E2F2 PRR12 SOCS4 PRDM2 NCOR2 CPPED1 DNMT3A KDSR NOC3L KCNK5 CHAC1 ANKS6 MAML3 ESPN LMTK2 IFT172 SMAD5 PRRC2B SSH1 CAMK2G ASAH2 NRM
ING5 CPOX PYGO2 SKI RCC2 KDM4B THADA PTK7 IFT54 KBTBD7 RBM33 SNX30 ATG14 CHL1 VAV2 GPR157 LRCH3 ZNF608 XPO5 NFATC1 SSH2 AGO1 MINK1 ISM1 ADORA3
TXNRD1 ERCC4 CCND2 ETV3 RNF169 IGF1R KCNQ5

Study: GSE162208
